Curated Gene Ontology annotations of one organism
Evidence codes: EXP inferred from experiment

DNA (cytosine-5-)-methyltransferase activity (molecular function, GO:0003886)
- sssIM (Orphan methyltransferase M.SssI): enables, EXP PMID:2181400

Organism: Spiroplasma monobiae
